# colon (part 1 of 2)

Organism: Mus musculus
Source: Alliance of Genome Resources curated wild-type expression
Aspect: anatomical structure
Further genes annotated only to more specific terms: 481

Genes expressed here (720):
- 1700012B09Rik: (TS28, RT-PCR) PMID:28666954
- 2210408I21Rik: (TS28, knock-in reporter) PMID:24194600
- Aard: (TS28, knock-in reporter) PMID:24194600
- Abcb1a (ATP-binding cassette, sub-family B member 1A): (TS28, northern) PMID:8547326
- Abi3bp: (TS28, knock-in reporter) PMID:24194600
- Acbd3: (TS28, knock-in reporter) PMID:24194600
- Ace: (TS28, knock-in reporter) PMID:24194600
- Ackr5 (atypical chemokine receptor 5): (TS28, knock-in reporter) PMID:24194600
- Acox3 (acyl-Coenzyme A oxidase 3, pristanoyl): (TS28, northern) PMID:12051830
- Acsl5: (TS28, knock-in reporter) PMID:24194600
- Actg1: (TS28, knock-in reporter) PMID:24194600
- Acvr1: (TS28, knock-in reporter) PMID:24194600
- Adamts15: (TS28, knock-in reporter) PMID:24194600
- Adamts9: (TS28, knock-in reporter) PMID:24194600
- Adcy6: (TS28, knock-in reporter) PMID:24194600
- Adgre1: (TS28, RT-PCR) PMID:23762286
- Adgrf5: (TS28, RT-PCR) PMID:23590306
- Adipor1: (TS28, RT-PCR) PMID:18769639
- Adissp (adipose secreted signaling protein): (TS28, knock-in reporter) PMID:24194600
- Adra2a: (TS28, knock-in reporter) PMID:24194600
- Afap1l2: (TS28, knock-in reporter) PMID:24194600
- Agl (amylo-1,6-glucosidase, 4-alpha-glucanotransferase): (TS28, RT-PCR) PMID:29093530; (TS24, RT-PCR) PMID:29093530
- Akap9: (TS28, RT-PCR) PMID:36627242
- Akr1c14: (TS28, knock-in reporter) PMID:24194600
- Akt1: (TS28, RT-PCR) PMID:12783884
- Akt2: (TS28, RT-PCR) PMID:12783884
- Akt3: (TS28, RT-PCR) PMID:12783884
- Ang: (TS28, knock-in reporter) PMID:24194600
- Ank3 (ankyrin 3, epithelial): (TS28, RT-PCR) PMID:36627242
- Ankfy1: (TS28, knock-in reporter) PMID:24194600
- Anks4b: (TS28, RT-PCR) PMID:15461667
- Antkmt: (TS28, knock-in reporter) PMID:24194600
- Anxa8: (TS28, northern) PMID:17082908
- Ap3b2: (TS28, RT-PCR) PMID:29093530; (TS24, RT-PCR) PMID:29093530
- Ap4e1: (TS28, knock-in reporter) PMID:24194600
- Apbb2: (TS28, knock-in reporter) PMID:24194600
- Apcdd1: (TS28, RNA in situ) PMID:15465500
- Aplnr (apelin receptor): (TS28, knock-in reporter) PMID:24194600
- Apod: (TS28, RT-PCR) PMID:32559215
- Aqp8: (TS28, RT-PCR) PMID:9388476; (TS28, northern) PMID:9388476
- Arap1: (TS28, knock-in reporter) PMID:24194600
- Arglu1: (TS28, RT-PCR) PMID:30698747
- Arhgef12: (TS28, knock-in reporter) PMID:24194600
- Arhgef15: (TS28, knock-in reporter) PMID:24194600
- Arih2 (ariadne RBR E3 ubiquitin protein ligase 2): (TS28, knock-in reporter) PMID:24194600
- Ascl2: (TS26, RT-PCR) PMID:19394326
- Atf2: (TS28, knock-in reporter) PMID:24194600
- Atf6b: (TS28, knock-in reporter) PMID:24194600
- Atp12a: (TS28, knock-in reporter) PMID:24194600
- Atp2b1: (TS28, knock-in reporter) PMID:24194600
- Atp2c1 (ATPase, Ca++-sequestering): (TS28, northern) PMID:17597066
- Atp8b1 (ATPase, class I, type 8B, member 1): (TS28, RNA in situ) PMID:11015572
- Atrn: (TS28, knock-in reporter) PMID:24194600
- Axin2: (TS26, RT-PCR) PMID:19394326
- B3gnt2: (TS28, northern) PMID:11210191
- B3gnt7: (TS28, knock-in reporter) PMID:24194600
- Bacc1: (TS28, knock-in reporter) PMID:24194600
- Bambi: (TS28, knock-in reporter) PMID:24194600
- Barx2: (TS28, RNase protection) PMID:11278942
- Bcl2: (TS22, western) PMID:10523863
- Bcl2l12: (TS28, knock-in reporter) PMID:24194600
- Bcs1l: (TS28, knock-in reporter) PMID:24194600; (TS28, western) PMID:17049929
- Bicd1: (TS28, knock-in reporter) PMID:24194600
- Birc5: (TS28, RNA in situ) PMID:9990045
- Bmerb1: (TS28, RT-PCR) PMID:25099998
- Bmi1: (TS28, knock-in reporter) PMID:24194600
- Bnip5: (TS28, knock-in reporter) PMID:24194600
- Brd2: (TS28, northern) PMID:9811568
- Brk1: (TS28, northern) PMID:20861187
- Btbd3 (BTB domain containing 3): (TS28, knock-in reporter) PMID:24194600
- C1qtnf7: (TS28, knock-in reporter) PMID:24194600
- C9orf72: (TS28, knock-in reporter) PMID:24194600
- Ca9: (TS28, RT-PCR) PMID:15385577; (TS28, immunohistochemistry) PMID:15385577; 1 more
- Cacnb1: (TS28, RT-PCR) PMID:36627242
- Cacnb2: (TS28, knock-in reporter) PMID:24194600
- Calcb (calcitonin-related polypeptide, beta): (TS28, knock-in reporter) PMID:24194600
- Calhm2: (TS28, knock-in reporter) PMID:24194600
- Camp: (TS28, RT-PCR) PMID:9148921
- Canx: (TS25, RT-PCR) PMID:18528784; (TS27, RT-PCR) PMID:18528784
- Carmn: (TS28, knock-in reporter) PMID:34694145
- Casc3: (TS28, knock-in reporter) PMID:24194600
- Caskin1: (TS28, knock-in reporter) PMID:24194600
- Caskin2: (TS28, knock-in reporter) PMID:24194600
- Casp3: (TS28, immunohistochemistry) PMID:31827281
- Casp4: (TS28, RT-PCR) PMID:27914912
- Cavin3 (caveolae associated 3): (TS28, knock-in reporter) PMID:24194600
- Ccdc88c: (TS28, knock-in reporter) PMID:24194600
- Ccdc92 (coiled-coil domain containing 92): (TS28, knock-in reporter) PMID:24194600
- Cckbr (cholecystokinin B receptor): (TS28, RT-PCR) PMID:10860839
- Ccl9: (TS28, knock-in reporter) PMID:24194600
- Ccnd1: (TS28, immunohistochemistry) PMID:22264791
- Ccr6: (TS28, knock-in reporter) PMID:24194600
- Ccr9: (TS28, northern) PMID:10229797
- Cd248: (TS28, knock-in reporter) PMID:24194600
- Cd3e: (TS28, immunohistochemistry) PMID:9990064
- Cd44: (TS26, RT-PCR) PMID:19394326
- Cdan1: (TS28, knock-in reporter) PMID:24194600
- Cdh17: (TS28, northern) PMID:11376485
- Cdk14 (cyclin dependent kinase 14): (TS28, northern) PMID:9547506
- Cdk6: (TS28, knock-in reporter) PMID:24194600
- Cdk9: (TS28, knock-in reporter) PMID:24194600
- Cdkn1a: (TS28, knock-in reporter) PMID:24194600
- Cdr1os: (TS28, RT-PCR) PMID:29887379
- Cdx1: (TS26, immunohistochemistry) PMID:11040183; (TS28, RNase protection) PMID:7910823; 4 more
- Cdx2: (TS22, immunohistochemistry) PMID:11040183; (TS27, immunohistochemistry) PMID:11040183; 7 more
- Ceacam1: (TS28, RT-PCR) PMID:8896983; (TS27, northern) PMID:2133556; 2 more
- Ceacam10: (TS28, northern) PMID:10985962; (TS28, RNase protection) PMID:7744068
- Cep83: (TS28, knock-in reporter) PMID:24194600
- Cep97: (TS28, knock-in reporter) PMID:24194600
- Cfap126 (cilia and flagella associated protein 126): (TS28, RT-PCR) PMID:22153975
- Cfap68 (cilia and flagella associated protein 68): (TS28, knock-in reporter) PMID:24194600
- Ch25h: (TS28, knock-in reporter) PMID:24194600
- Chd2: (TS28, RT-PCR) PMID:16810678
- Chrac1: (TS28, knock-in reporter) PMID:24194600
- Chrdl2: (TS28, RNA in situ) PMID:14660436
- Cilk1: (TS28, knock-in reporter) PMID:24194600
- Ciz1: (TS28, RT-PCR) PMID:22366453
- Ckb: (TS28, knock-in reporter) PMID:24194600
- Clca1: (TS26, immunohistochemistry) PMID:23266329
- Clu: (TS28, northern) PMID:8354695
- Cnga3 (cyclic nucleotide gated channel alpha 3): (TS28, knock-in reporter) PMID:24194600
- Cnn1: (TS28, RT-PCR) PMID:22157009
- Cnnm2: (TS28, RT-PCR) PMID:33859252
- Cnnm4: (TS28, RT-PCR) PMID:33859252
- Cnot1: (TS28, western) PMID:21741365
- Cnot10: (TS28, western) PMID:21741365
- Cnot2: (TS28, western) PMID:21741365
- Cnot3: (TS28, western) PMID:21741365
- Cnot6: (TS28, western) PMID:21741365
- Cnot6l: (TS28, western) PMID:21741365
- Cnot7: (TS28, western) PMID:21741365
- Cnot8 (CCR4-NOT transcription complex, subunit 8): (TS28, western) PMID:21741365
- Cnot9: (TS28, western) PMID:21741365
- Cnr1: (TS28, knock-in reporter) PMID:24194600
- Coasy: (TS28, northern) PMID:11980892
- Col27a1: (TS28, RT-PCR) PMID:12714037
- Col6a2: (TS28, knock-in reporter) PMID:24194600
- Col6a4: (TS28, RT-PCR) PMID:21057832
- Col8a1: (TS28, knock-in reporter) PMID:24194600
- Cops7a: (TS28, knock-in reporter) PMID:24194600
- Coq4: (TS28, northern) PMID:12051830
- Coro1a: (TS28, knock-in reporter) PMID:24194600
- Cox15: (TS28, knock-in reporter) PMID:24194600
- Cpa6: (TS28, RT-PCR) PMID:15950771
- Cpt1c: (TS28, knock-in reporter) PMID:24194600
- Cracr2a: (TS28, knock-in reporter) PMID:24194600
- Crhr2: (TS28, RT-PCR) PMID:15514029
- Csf1 (colony stimulating factor 1 (macrophage)): (TS28, RT-PCR) PMID:20504948
- Csf1r (colony stimulating factor 1 receptor): (TS28, RT-PCR) PMID:20504948
- Csrp1: (TS28, northern) PMID:9815145
- Csrp2: (TS28, northern) PMID:9815145
- Csrp3: (TS28, northern) PMID:9815145
- Cst6: (TS28, RT-PCR) PMID:12393798
- Ctdspl: (TS28, knock-in reporter) PMID:24194600
- Cul4a: (TS28, knock-in reporter) PMID:24194600
- Cul5: (TS28, knock-in reporter) PMID:24194600
- Cx3cr1: (TS28, knock-in reporter) PMID:15514019
- Cxcl12: (TS28, knock-in reporter) PMID:24194600
- Cyp2w1: (TS28, RT-PCR) PMID:25844926; (TS24, western) PMID:25844926; 6 more
- Cyren (cell cycle regulator of NHEJ): (TS28, knock-in reporter) PMID:24194600
- Daam2 (dishevelled associated activator of morphogenesis 2): (TS28, RT-PCR) PMID:26272686
- Dact1: (TS28, RT-PCR) PMID:24681206
- Dapk1: (TS28, northern) PMID:11485996
- Dbn1 (drebrin 1): (TS28, knock-in reporter) PMID:24194600
- Dcc: (TS28, RT-PCR) PMID:8570174
- Dcxr: (TS28, knock-in reporter) PMID:24194600
- Ddit3: (TS28, knock-in reporter) PMID:24194600
- Ddt (D-dopachrome tautomerase): (TS28, knock-in reporter) PMID:24194600
- Dgkq: (TS28, knock-in reporter) PMID:24194600
- Diaph1: (TS28, RT-PCR) PMID:26272686
- Diaph3: (TS28, RT-PCR) PMID:26272686
- Dip2a: (TS28, RT-PCR) PMID:20861081
- Dixdc1: (TS28, northern) PMID:15857680; (TS28, RT-PCR) PMID:15857680
- Dlg5: (TS28, knock-in reporter) PMID:24194600
- Dlgap5: (TS28, northern) PMID:18676373
- Dmp1: (TS28, knock-in reporter) PMID:24194600
- Dnm3os: (TS28, RT-PCR) PMID:20534588
- Dock11: (TS28, knock-in reporter) PMID:24194600
- Dok2: (TS28, western) PMID:10428862
- Dok5: (TS28, RT-PCR) PMID:19800350
- Dpm3: (TS28, knock-in reporter) PMID:24194600
- Dpp8: (TS28, western) PMID:19581630
- Dram1: (TS28, knock-in reporter) PMID:24194600
- Dram2: (TS28, knock-in reporter) PMID:24194600
- Dstyk: (TS26, immunohistochemistry) PMID:23862974
- Dtx3l (deltex 3-like, E3 ubiquitin ligase): (TS28, RNA in situ) PMID:18069692
- Dusp16: (TS28, RT-PCR) PMID:27914912
- E2f6: (TS28, northern) PMID:11594747
- Ece1: (TS28, northern) PMID:10811845
- Ece2 (endothelin converting enzyme 2): (TS28, northern) PMID:10811845
- Eci2: (TS28, knock-in reporter) PMID:24194600
- Ecscr: (TS28, knock-in reporter) PMID:24194600
- Eif2s2: (TS28, northern) PMID:12051830
- Elavl3: (TS28, immunohistochemistry) PMID:23806210
- Elavl4: (TS28, immunohistochemistry) PMID:23806210
- Elf3: (TS28, knock-in reporter) PMID:24194600
- Elfn2: (TS28, knock-in reporter) PMID:24194600
- Emilin3: (TS28, immunohistochemistry) PMID:22334695
- Entpd8: (TS28, knock-in reporter) PMID:24194600
- Epcam: (TS27, immunohistochemistry) PMID:35493520
- Ephb3: (TS26, RT-PCR) PMID:19394326
- Epn3: (TS28, knock-in reporter) PMID:24194600
- Erf: (TS28, knock-in reporter) PMID:24194600
- Etv1: (TS28, northern) PMID:9285689
- Etv4 (ets variant 4): (TS28, northern) PMID:9285689
- Etv5: (TS28, northern) PMID:9285689
- Evi2b: (TS28, knock-in reporter) PMID:24194600
- Ezh1: (TS28, RT-PCR) PMID:9584197
- Ezh2: (TS28, RT-PCR) PMID:9584197
- F13a1: (TS28, knock-in reporter) PMID:24194600
- Fabp7: (TS26, immunohistochemistry) PMID:19235728
- Fads1: (TS28, knock-in reporter) PMID:24194600
- Fam20a: (TS28, knock-in reporter) PMID:24194600
- Fam20c: (TS28, knock-in reporter) PMID:24194600
- Fam3c: (TS28, western) PMID:27256505
- Fbxl22: (TS28, knock-in reporter) PMID:24194600
- Fbxo41: (TS28, knock-in reporter) PMID:24194600
- Fermt1: (TS28, northern) PMID:16876785; (TS28, RT-PCR) PMID:16876785
- Fermt2: (TS28, northern) PMID:16876785; (TS28, RT-PCR) PMID:16876785
- Fermt3: (TS28, RT-PCR) PMID:16876785; (TS28, western) PMID:16876785; 1 more
- Ffar1: (TS28, knock-in reporter) PMID:24194600
- Ffar3: (TS28, RT-PCR) PMID:21518883
- Ffar4: (TS27, western) PMID:31361546; (TS28, RT-PCR) PMID:31361546; 3 more
- Fgfrl1: (TS25, RNA in situ) PMID:12813049
- Fhod1: (TS28, RT-PCR) PMID:26272686
- Fhod3: (TS28, RT-PCR) PMID:26272686; (TS28, RT-PCR) PMID:36627242
- Fjx1: (TS28, knock-in reporter) PMID:24194600
- Fkbpl: (TS28, knock-in reporter) PMID:24194600
- Flii: (TS28, knock-in reporter) PMID:24194600
- Flt4: (TS26, immunohistochemistry) PMID:26079578
- Fmn1: (TS28, RT-PCR) PMID:26272686; (TS28, northern) PMID:2392150
- Fndc3b (fibronectin type III domain containing 3B): (TS28, knock-in reporter) PMID:24194600
- Fnta: (TS28, knock-in reporter) PMID:24194600
- Folr1: (TS28, knock-in reporter) PMID:24194600
- Fosb: (TS28, knock-in reporter) PMID:24194600
- Foxf1: (TS28, northern) PMID:9486531
- Foxj1: (TS28, RT-PCR) PMID:28666954
- Frat1: (TS27, knock-in reporter) PMID:10534617
- Frat2: (TS28, knock-in reporter) PMID:15681612
- Frs2: (TS28, western) PMID:19187780; (TS28, RT-PCR) PMID:19187780
- Fscn1: (TS28, knock-in reporter) PMID:24194600
- Fstl1: (TS28, RT-PCR) PMID:20861081
- Fth1 (ferritin heavy polypeptide 1): (TS28, knock-in reporter) PMID:24194600
- Furin: (TS28, RT-PCR) PMID:18664504
- Fzd2 (frizzled class receptor 2): (TS28, northern) PMID:10903145; (TS28, knock-in reporter) PMID:24194600
- Fzd4: (TS28, knock-in reporter) PMID:24194600
- Fzd5 (frizzled class receptor 5): (TS28, knock-in reporter) PMID:24194600
- Gaa: (TS28, RNA in situ) PMID:10233847
- Gas6: (TS28, knock-in reporter) PMID:24194600
- Gata3: (TS28, RT-PCR) PMID:15514019
- Gata5: (TS28, knock-in reporter) PMID:24194600
- Gbgt1: (TS28, knock-in reporter) PMID:24194600
- Gcg: (TS28, immunohistochemistry) PMID:27069866; (TS25, RT-PCR) PMID:12702762
- Get1: (TS28, knock-in reporter) PMID:24194600
- Gga1: (TS28, knock-in reporter) PMID:24194600
- Gja4: (TS26, immunohistochemistry) PMID:26079578
- Gjb3 (gap junction protein, beta 3): (TS28, knock-in reporter) PMID:24194600
- Gjc1: (TS28, knock-in reporter) PMID:24194600
- Glg1 (golgi apparatus protein 1): (TS28, northern) PMID:20023171
- Glis1: (TS28, RT-PCR) PMID:12042312
- Glp1r: (TS25, RT-PCR) PMID:12702762; (TS28, RT-PCR) PMID:8156917
- Gmppa: (TS28, northern) PMID:24035193
- Gnat3: (TS28, RT-PCR) PMID:24367558
- Gnb1: (TS28, RT-PCR) PMID:24367558
- Gnb3: (TS28, RT-PCR) PMID:24367558
- Gng13: (TS28, RT-PCR) PMID:24367558
- Gnpda2: (TS28, knock-in reporter) PMID:24194600
- Golga7: (TS28, knock-in reporter) PMID:24194600
- Gpa33: (TS24, northern) PMID:10960348; (TS28, northern) PMID:10960348; 2 more
- Gpank1: (TS28, knock-in reporter) PMID:24194600
- Gpbar1: (TS28, knock-in reporter) PMID:24194600
- Gpr119: (TS28, knock-in reporter) PMID:24194600
- Gpr20: (TS28, knock-in reporter) PMID:24194600
- Gpt: (TS28, knock-in reporter) PMID:24194600
- Gpx1: (TS28, knock-in reporter) PMID:24194600
- Gpx4: (TS28, RT-PCR) PMID:18593884
- Grhl2: (TS24, RNA in situ) PMID:16831572; (TS25, RNA in situ) PMID:16831572
- Grhl3: (TS25, RNA in situ) PMID:16831572; (TS24, RNA in situ) PMID:16831572
- Grk5: (TS28, knock-in reporter) PMID:24194600
- Grsf1: (TS28, RT-PCR) PMID:18593884
- Gsdmc: (TS28, RNA in situ) PMID:17350798; (TS28, northern) PMID:17350798
- Gsdmc2 (gasdermin C2): (TS28, northern) PMID:17350798; (TS28, RNA in situ) PMID:17350798
- Gsdmc3: (TS28, northern) PMID:17350798; (TS28, RNA in situ) PMID:17350798
- Gsdmc4: (TS28, northern) PMID:17350798; (TS28, RNA in situ) PMID:17350798
- Gsdmd: (TS28, RNA in situ) PMID:17350798; (TS28, northern) PMID:17350798
- Gskip: (TS28, RT-PCR) PMID:26582204; (TS28, western) PMID:26582204
- Gtsf1l: (TS28, RT-PCR) PMID:17919994
- Gucy2c: (TS28, northern) PMID:8780725; (TS28, RNA in situ) PMID:8780725
- H1f0: (TS28, western) PMID:28766996
- H1f10: (TS28, western) PMID:28766996; (TS28, RT-PCR) PMID:28766996
- H3f3b: (TS28, knock-in reporter) PMID:24194600
- Hacl1: (TS28, knock-in reporter) PMID:24194600
- Hamp: (TS28, RT-PCR) PMID:18664504
- Havcr2: (TS28, RT-PCR) PMID:15514019
- Hdac10: (TS28, northern) PMID:11677242
- Hddc3: (TS28, knock-in reporter) PMID:24194600
- Hells: (TS28, knock-in reporter) PMID:24194600
- Herpud2: (TS28, knock-in reporter) PMID:24194600
- Hey2: (TS28, northern) PMID:10692439
- Hif1a (hypoxia inducible factor 1, alpha subunit): (TS28, RNase protection) PMID:9558407
- Higd2a: (TS28, knock-in reporter) PMID:24194600
- Hint1: (TS28, western) PMID:9770345; (TS28, RNA in situ) PMID:12748294; 1 more
- Hirip3: (TS28, knock-in reporter) PMID:24194600
- Hltf: (TS24, knock-in reporter) PMID:22452792; (TS28, knock-in reporter) PMID:22452792
- Hmces: (TS28, RT-PCR) PMID:29020633
- Hmx2: (TS28, knock-in reporter) PMID:24194600
- Hnf4a: (TS28, RT-PCR) PMID:18704925
- Hnf4g: (TS28, RT-PCR) PMID:10786614
- Hr: (TS28, RT-PCR) PMID:10536052
- Hspg2: (TS28, RT-PCR) PMID:9337134
- Htr2b: (TS28, RT-PCR) PMID:10627607; (TS24, RNA in situ) PMID:10627607
- Ica1: (TS28, knock-in reporter) PMID:24194600
- Ifng: (TS28, RT-PCR) PMID:15514019; (TS28, knock-in reporter) PMID:24194600
- Ift22: (TS28, knock-in reporter) PMID:24194600
- Ift70a2: (TS28, knock-in reporter) PMID:24194600
- Ihh: (TS28, RT-PCR) PMID:25362352
- Il10: (TS28, RT-PCR) PMID:15514019
- Il12b: (TS28, RT-PCR) PMID:15514019
- Il18: (TS28, RT-PCR) PMID:15514019
- Il33: (TS28, knock-in reporter) PMID:24194600
- Il34: (TS28, RT-PCR) PMID:20504948
- Il4: (TS28, RT-PCR) PMID:15514019
- Il5: (TS28, RT-PCR) PMID:15514019
- Il6ra: (TS28, knock-in reporter) PMID:24194600
- Ilrun: (TS28, knock-in reporter) PMID:24194600
- Inf2: (TS28, knock-in reporter) PMID:24194600
- Inpp5e: (TS28, knock-in reporter) PMID:24194600
- Ins1: (TS25, RT-PCR) PMID:12702762
- Ins2: (TS25, RT-PCR) PMID:12702762
- Insl5: (TS28, immunohistochemistry) PMID:27069866; (TS26, RT-PCR) PMID:27069866; 2 more
- Insl6: (TS28, RT-PCR) PMID:19520787
- Ippk: (TS28, knock-in reporter) PMID:24194600
- Iqub: (TS28, knock-in reporter) PMID:24194600
- Isl1: (TS28, RT-PCR) PMID:21220053
- Isx: (TS28, northern) PMID:16971476; (TS28, northern) PMID:18093975
- Jazf1: (TS28, knock-in reporter) PMID:24194600
- Kcna1: (TS28, knock-in reporter) PMID:24194600
- Kcnab3: (TS28, knock-in reporter) PMID:24194600
- Kcnc2: (TS28, knock-in reporter) PMID:24194600
- Kcnh6: (TS28, knock-in reporter) PMID:24194600
- Kcnk1: (TS28, RT-PCR) PMID:9559671
- Kcnk7: (TS28, RT-PCR) PMID:10206991
- Kidins220 (kinase D-interacting substrate 220): (TS28, RT-PCR) PMID:26083449
- Kit: (TS28, immunohistochemistry) PMID:19914172
- Klf14: (TS28, knock-in reporter) PMID:24194600
- Klf4: (TS28, RNase protection) PMID:9428642
- Klf5: (TS28, northern) PMID:9973612
- Klf9: (TS28, knock-in reporter) PMID:24194600
- Klhl8: (TS28, knock-in reporter) PMID:24194600
- Klk14: (TS28, knock-in reporter) PMID:24194600
- Kras: (TS28, immunohistochemistry) PMID:9362444
- Kremen1: (TS28, northern) PMID:11267660
- Krit1: (TS28, knock-in reporter) PMID:24194600
- Krt18: (TS28, northern) PMID:11062258
- Krt19: (TS28, northern) PMID:11062258
- Krt8: (TS28, northern) PMID:7910823; (TS28, northern) PMID:11062258
- Ktn1: (TS28, northern) PMID:8912005
- L3mbtl2: (TS28, northern) PMID:22770845
- Lama1: (TS24, RT-PCR) PMID:29093530; (TS28, RT-PCR) PMID:29093530
- Lama4: (TS28, knock-in reporter) PMID:24194600
- Lamtor1: (TS28, knock-in reporter) PMID:24194600
- Lasp1: (TS28, northern) PMID:9511759
- Ldah (lipid droplet associated hydrolase): (TS28, knock-in reporter) PMID:24194600
- Lef1: (TS28, knock-in reporter) PMID:24194600
- Lgals4: (TS28, western) PMID:9446608; (TS28, northern) PMID:9446608; 1 more
- Lgals6: (TS28, RT-PCR) PMID:16786157; (TS28, northern) PMID:9446608

Identifier: EMAPA:18939
Parent terms: part of large intestine
Child terms with annotated genes: colon mucosa (55); colon submucosa (1); colon muscularis (12); ascending colon (481); descending colon (469)
